SNX5
Homo sapiens, miEAA, miRTarBase mature

microRNAs (51):
hsa-miR-1252-3p hsa-miR-130a-3p hsa-miR-130b-3p hsa-miR-132-5p hsa-miR-141-5p hsa-miR-142-5p hsa-miR-19a-3p hsa-miR-19b-3p hsa-miR-301a-3p hsa-miR-301b-3p hsa-miR-302a-3p hsa-miR-302b-3p hsa-miR-302c-3p hsa-miR-302d-3p hsa-miR-302e hsa-miR-3119 hsa-miR-3160-5p hsa-miR-340-5p hsa-miR-3646 hsa-miR-3666 hsa-miR-3691-3p hsa-miR-372-3p hsa-miR-373-3p hsa-miR-3942-5p hsa-miR-410-3p
hsa-miR-4295 hsa-miR-451b hsa-miR-454-3p hsa-miR-4703-5p hsa-miR-497-3p hsa-miR-5186 hsa-miR-518a-5p hsa-miR-519a-3p hsa-miR-519b-3p hsa-miR-519c-3p hsa-miR-520a-3p hsa-miR-520b-3p hsa-miR-520c-3p hsa-miR-520d-3p hsa-miR-520e-3p hsa-miR-527 hsa-miR-5590-3p hsa-miR-562 hsa-miR-5692b hsa-miR-5692c hsa-miR-5697 hsa-miR-577 hsa-miR-580-5p hsa-miR-652-3p hsa-miR-6834-3p
hsa-miR-98-5p
